abnormal spleen B cell follicle morphology
Rattus norvegicus, Rat Genome Database, Mammalian Phenotype annotations

any structural anomaly of the area of the white pulp where the affinity maturation of B cells and the generation of memory B cells and plasma cells occur

Identifier: MP:0008470
Synonyms: abnormal spleen B lymphocyte follicle morphology; abnormal splenic B cell follicle morphology
Parent terms: is a abnormal spleen white pulp morphology

Genes whose perturbation gives this phenotype (1):
- Ednrb (endothelin receptor type B): PMID:22975636
